Organism: Homo sapiens
Source: miEAA, miRPathDB GO Molecular function mature

microRNAs (2):
- hsa-miR-34c-5p
- hsa-miR-34a-5p

microRNA set: serine binding
